Organism: Mus musculus
Source: Mouse Genome Informatics, Mammalian Phenotype annotations of single-gene genotypes

Genes whose perturbation gives this phenotype (4):
- Il15ra (interleukin 15 receptor, alpha chain): Il15ra<tm1Ama>/Il15ra<tm1Ama> PMID:19913445
- Il15 (interleukin 15): Il15<tm1Imx>/Il15<tm1Imx> PMID:19913445
- Gpr18 (G protein-coupled receptor 18): Gpr18<tm1.1Cys>/Gpr18<tm1.1Cys> PMID:25348153
- Ccr9 (C-C motif chemokine receptor 9): Ccr9<tm1Lov>/Ccr9<tm1Lov> PMID:11884450

Phenotype: decreased CD8-positive, gamma-delta intraepithelial T cell number
reduced number of a CD8-positive, gamma-delta T cell of the columnar epithelia such as in the gastrointestinal tract; intraepithelial T cells often have distinct developmental pathways and activation requirements
Identifier: MP:0008363
Synonyms: decreased CD8-positive, gamma-delta intraepithelial T lymphocyte number; decreased CD8-positive, gamma-delta intraepithelial T-cell number; decreased CD8-positive, gamma-delta intraepithelial T-lymphocyte number; reduced CD8-positive, gamma-delta intraepithelial T lymphocyte number; reduced CD8-positive, gamma-delta intraepithelial T-cell number; reduced CD8-positive, gamma-delta intraepithelial T-lymphocyte number
Parent terms: is a decreased gamma-delta intraepithelial T cell number; is a abnormal CD8-positive, gamma-delta intraepithelial T cell morphology
